Organism: Homo sapiens
Source: Harmonizome dataset CM4AI U2OS Cell Map Protein Localization Assemblies
Set type: biological term
Association: protein-biological term associations from integrated AP-MS interactions and IF imaging
Measurement: association by data aggregation

Genes (73):
- AP1M2 (adaptor related protein complex 1 subunit mu 2)
- COL1A2 (collagen type I alpha 2 chain)
- TAOK1 (TAO kinase 1)
- TMEM68 (transmembrane protein 68)
- DCP2 (decapping mRNA 2)
- SPG21 (SPG21 abhydrolase domain containing, maspardin)
- FYCO1 (FYVE and coiled-coil domain autophagy adaptor 1)
- MPO (myeloperoxidase)
- GALNT17 (polypeptide N-acetylgalactosaminyltransferase 17)
- AGO3 (argonaute RISC catalytic component 3)
- SMG5 (SMG5 nonsense mediated mRNA decay factor)
- DLG1 (discs large MAGUK scaffold protein 1)
- LSM1 (LSM1 homolog, mRNA degradation associated)
- DCP1B (decapping mRNA 1B)
- GALNT9 (polypeptide N-acetylgalactosaminyltransferase 9)
- POLE2 (DNA polymerase epsilon 2, accessory subunit)
- C1GALT1C1 (C1GALT1 specific chaperone 1)
- FBXO46 (F-box protein 46)
- DGKA (diacylglycerol kinase alpha)
- LSM14A (LSM14A mRNA processing body assembly factor)
- EXOSC4 (exosome component 4)
- CCDC93 (CCC complex scaffolding subunit CCDC93)
- TMEM39B (transmembrane protein 39B)
- TEN1 (TEN1 subunit of CST complex)
- BRAF (B-Raf proto-oncogene, serine/threonine kinase)
- ARL4D (ARF like GTPase 4D)
- PHKG2 (phosphorylase kinase catalytic subunit gamma 2)
- UBA5 (ubiquitin like modifier activating enzyme 5)
- PRPS1L1 (phosphoribosyl pyrophosphate synthetase 1 like 1)
- EDC4 (enhancer of mRNA decapping 4)
- RNF13 (ring finger protein 13)
- DCP1A (decapping mRNA 1A)
- BBS2 (Bardet-Biedl syndrome 2)
- GNL1 (G protein nucleolar 1)
- TCEANC2 (transcription elongation factor A N-terminal and central domain containing 2)
- BTBD1 (BTB domain containing 1)
- EIF1AD (eukaryotic translation initiation factor 1A domain containing)
- PHLDB1 (pleckstrin homology like domain family B member 1)
- AKAP7 (A-kinase anchoring protein 7)
- PATL1 (PAT1 homolog 1, processing body mRNA decay factor)
- GPHN (gephyrin)
- HDHD2 (haloacid dehalogenase like hydrolase domain containing 2)
- EIF4ENIF1 (eukaryotic translation initiation factor 4E nuclear import factor 1)
- ABHD17A (abhydrolase domain containing 17A, depalmitoylase)
- BLOC1S5 (biogenesis of lysosomal organelles complex 1 subunit 5)
- MAPK8IP3 (mitogen-activated protein kinase 8 interacting protein 3)
- DDX6 (DEAD-box helicase 6)
- THBS3 (thrombospondin 3)
- TDRP (testis development related protein)
- PRDX3 (peroxiredoxin 3)
- QRSL1 (glutaminyl-tRNA amidotransferase subunit QRSL1)
- EDC3 (enhancer of mRNA decapping 3)
- PLEK2 (pleckstrin 2)
- ITPR3 (inositol 1,4,5-trisphosphate receptor type 3)
- RCOR2 (REST corepressor 2)
- GFPT2 (glutamine--fructose-6-phosphate transaminase 2)
- MYOM3 (myomesin 3)
- SLC7A11 (solute carrier family 7 member 11)
- MEMO1 (mediator of cell motility 1)
- FANCD2OS (FANCD2 opposite strand)
- CDK9 (cyclin dependent kinase 9)
- EIF4E (eukaryotic translation initiation factor 4E)
- CLEC16A (C-type lectin domain containing 16A)
- ELFN2 (extracellular leucine rich repeat and fibronectin type III domain containing 2)
- KCTD8 (potassium channel tetramerization domain containing 8)
- VPS36 (vacuolar protein sorting 36 homolog)
- SNX8 (sorting nexin 8)
- OSBPL8 (oxysterol binding protein like 8)
- RUSF1 (RUS family member 1)
- TMEM181 (transmembrane protein 181)
- COL22A1 (collagen type XXII alpha 1 chain)
- SEMA3A (semaphorin 3A)
- INHA (inhibin subunit alpha)

Set: mRNA regulation complex
